Organism: Homo sapiens
Source: Enrichr library ARCHS4 TFs Coexp
Set type: genes whose expression correlates most with the named gene across public RNA-seq samples
Resource: http://amp.pharm.mssm.edu/archs4

Genes (299):
FRAT2, EVI2B, SPI1, DYSF, TECPR2, TMEM154, HCG27, ZDHHC18, LRCH4, CDC42SE1, BTN3A1, CSF3R, CCDC88B, TREML3P, CD300LB, DENND3, TNFRSF10C, MBOAT7, TREML4, TLR6, NHSL2, PTAFR, TBXAS1, C5AR1, IGSF6,
N4BP1, ITM2B, RASSF2, PILRA, TRAPPC14, ZBTB7B, STAT6, HCAR3, ADGRE3, PLXNC1, TNFRSF1B, HCAR2, MCL1, NAMPTP1, ARRB2, OGFRL1, R3HDM4, GRK2, LILRB3, OR52K3P, AP5B1, MEFV, SIGLEC14, PPM1M, CTD-3088G3.8,
LYN, ACSL1, C10orf105, JAML, FCGR1BP, SIGLEC5, RESF1, CASP1, CYTH4, BST1, STX3, VNN2, CFLAR, NAMPT, LAPTM5, BCL6, LRRK2, CCR3, CLEC12B, PARP8, NIBAN1, IL17RA, SMCHD1, RASGRP4, TLR1,
NCF4, KCNE3, FPR2, LITAF, AC018755.18, ARHGAP30, NFAM1, SIRPB2, ADGRE5, SIRPB1, PHOSPHO1, ALOX5, GIMAP8, KDM6B, DOCK8, CXCR1, SPATA20P1, VASP, TYROBP, DDX60L, LILRA2, TXNIP, RNF166, USP15, SIGLEC10,
RASSF5, KDM7A, RP11-120K18.3, FGR, IRF1, CTSS, RP11-814E24.3, SH3BP2, MYD88, NLRP6, FCN1, MPEG1, SLC45A4, TREM1, TLR4, PLCB2, AOAH, STARD5, CASP8, LYST, TMEM71, SLC12A6, STXBP2, RP11-47G11.2, RP11-34P13.15,
ARHGAP27, RNF149, LLNLF-173C4.2, SLC6A6, ITGAM, MCTP2, CLEC12A, RGS14, FRAT1, ITGB2, HLA-B, S100A9, FYB1, CCR1, APOBEC3A, ARHGAP26, PPP1R18, ADGRE2, FPR1, FAM157A, SLC12A9, CSF2RB, NTNG2, IL1R2, CYBB,
STEAP4, NADK, S100A8, PLBD1, CASP4, TCIRG1, DOCK2, IRAK3, ARAP1, SORL1, PELI1, HLA-A, AQP9, LILRA6, NCF2, SEMA4D, ARHGAP45, HK3, GMIP, SEC14L1, RP1-229K20.5, AC138035.3, LRRC25, SELL, NLRP12,
SSH2, TRANK1, C19orf38, TLR2, IGF2R, CHST15, TAGAP, FGD3, FCGR1A, TLR8, MX2, MMP25, SIGLEC9, XPO6, RPS6KA1, PROK2, NCF1, PIK3CD, HCLS1, PTPRJ, ARHGAP9, GBP2, LST1, STK4, AGO4,
LILRA5, YPEL3, DPEP2, MAPK14, ABCA7, PREX1, GLIPR2, HRH2, SLC25A37, MGAM, MOB3A, TRIM25, HCK, CEACAM4, P2RY13, VAV1, DOK3, PRKCD, SLC11A1, LSP1, LCP2, ICAM3, CYP4F3, CLEC4D, APBB1IP,
RARA, APAF1, RASSF3, NLRC4, PSTPIP1, SHKBP1, ARHGAP25, LIMK2, CFP, IFITM2, PADI4, PIK3R5, RELT, MEGF9, MYO1F, RP4-669L17.8, SBNO2, NCF1C, CEACAM3, GLT1D1, SELPLG, ADGRE1, S1PR4, SMAP2, FCGR3A,
NBEAL2, FGL2, IL6R, ITGAX, LIPN, CR1, GCA, AKNA, ATG16L2, PTPRC, NOD2, MSRB1, ADAM8, PICALM, NCF1B, THEMIS2, LILRA1, GAB2, DOCK5, WAS, CXCR2, GOLGA5P1, MAP3K3, CLEC7A, CLEC4E,
STAT5B, VSIR, RGS2, LCP1, FFAR2, HLA-E, CPPED1, EFHD2, ADGRG3, STK40, WIPF1, HLA-C, CTD-2207O23.3, GPSM3, ABTB1, STX11, RIPOR2, SECTM1, FCGR3B, RP11-206L10.2, OSCAR, LILRB2, FMNL1, LRP10

Gene list: MXD1 human tf ARCHS4 coexpression
